PMC7678849-41467 2020 19579 MOESM21 ESM.xlsx-Supplementary Figure 12-ChIP SP1 SP1
Homo sapiens, Enrichr library Rummagene transcription factors

Study: PMC7678849
Set type: gene sets mined from supplementary tables of open-access papers
Resource: https://rummagene.com/

Genes (12):
ABCB1, ARL8B, CCNL1, COX20, EDEM1, NSUN2, OTUD7B, POP4, RAD1, TBX3, THUMPD3, ZBTB7B
